Relations of Homo sapiens GTF2F2 in MSigDB transcription factor motif sets, through Pathway Commons

GTF2F2 has its expression controlled by FOXO4; IL10; JUN; ONECUT1; TGIF1.